Gene list: ramp3
Organism: Homo sapiens
Source: Harmonizome dataset GeneRIF Biological Term Annotations
Set type: biological term
Association: gene-biological term associations from literature-supported statements describing functions of genes
Measurement: association by literature curation
receptor (G protein-coupled) activity modifying protein 3. The protein encoded by this gene is a member of the RAMP family of single-transmembrane-domain proteins, called receptor (calcitonin) activity modifying proteins (RAMPs). RAMPs are type I transmembrane proteins with an extracellular N terminus and a cytoplasmic C terminus. RAMPs are required to transport calcitonin-receptor-like receptor (CRLR) to the plasma membrane. CRLR, a receptor with seven transmembrane domains, can function as either a calcitonin-gene-related peptide (CGRP) receptor or an adrenomedullin receptor, depending on which members of the RAMP family are expressed. In the presence of this (RAMP3) protein, CRLR functions as an adrenomedullin receptor. [provided by RefSeq, Jul 2008] (NCBI Entrez Gene Database, 10268)

Genes (9):
- RAMP1 (receptor activity modifying protein 1)
- RAMP3 (receptor activity modifying protein 3)
- LOXL2 (lysyl oxidase like 2)
- NHERF1 (NHERF family PDZ scaffold protein 1)
- ADM (adrenomedullin)
- RAMP2 (receptor activity modifying protein 2)
- SCTR (secretin receptor)
- CALCRL (calcitonin receptor like receptor)
- ACKR5 (atypical chemokine receptor 5)
